Gene set: NCI-H226
Species: Homo sapiens
Database: Harmonizome dataset Klijn et al., Nat. Biotechnol., 2015 Cell Line Gene Mutation Profiles
Set type: cell line
Association: gene-cell line associations by mutation of gene in cell line
Measurement: single nucleotide polymorphism by microarray

Genes (93):
- AARS1 (alanyl-tRNA synthetase 1)
- ABCB9 (ATP binding cassette subfamily B member 9)
- ABLIM1 (actin binding LIM protein 1)
- ALDH3B2 (aldehyde dehydrogenase 3 family member B2)
- APC (APC regulator of Wnt signaling pathway)
- ARSK (arylsulfatase family member K)
- BCAR3 (BCAR3 adaptor protein, NSP family member)
- BMP4 (bone morphogenetic protein 4)
- C1GALT1C1 (C1GALT1 specific chaperone 1)
- C1orf53 (chromosome 1 open reading frame 53)
- CCDC191 (coiled-coil domain containing 191)
- CD37 (CD37 molecule)
- CLIP2 (CAP-Gly domain containing linker protein 2)
- DMXL2 (Dmx like 2)
- DOCK2 (dedicator of cytokinesis 2)
- DPP10 (dipeptidyl peptidase like 10)
- EHBP1L1 (EH domain binding protein 1 like 1)
- ENO3 (enolase 3)
- FAM78A (family with sequence similarity 78 member A)
- FBXL5 (F-box and leucine rich repeat protein 5)
- FNDC3A (fibronectin type III domain containing 3A)
- FRA10AC1 (FRA10A associated CGG repeat 1)
- GALNT6 (polypeptide N-acetylgalactosaminyltransferase 6)
- GCDH (glutaryl-CoA dehydrogenase)
- GOLGB1 (golgin B1)
- HCLS1 (hematopoietic cell-specific Lyn substrate 1)
- HK2 (hexokinase 2)
- HKDC1 (hexokinase domain containing 1)
- HSPG2 (heparan sulfate proteoglycan 2)
- INPP5D (inositol polyphosphate-5-phosphatase D)
- IQGAP3 (IQ motif containing GTPase activating protein 3)
- IRF4 (interferon regulatory factor 4)
- ITGB7 (integrin subunit beta 7)
- KAT14 (lysine acetyltransferase 14)
- KIF3B (kinesin family member 3B)
- KRT19 (keratin 19)
- KRT75 (keratin 75)
- KRT78 (keratin 78)
- KRT79 (keratin 79)
- KRT84 (keratin 84)
- LAT (linker for activation of T cells)
- LCP1 (lymphocyte cytosolic protein 1)
- LEF1 (lymphoid enhancer binding factor 1)
- LIMK2 (LIM domain kinase 2)
- LTB (lymphotoxin beta)
- MARF1 (meiosis regulator and mRNA stability factor 1)
- MCM3AP (minichromosome maintenance complex component 3 associated protein)
- MED28 (mediator complex subunit 28)
- MICU2 (mitochondrial calcium uptake 2)
- MTF2 (metal response element binding transcription factor 2)
- MTM1 (myotubularin 1)
- MUC16 (mucin 16, cell surface associated)
- NACC2 (NACC family member 2)
- NADK (NAD kinase)
- NAT14 (N-acetyltransferase 14 (putative))
- NFAT5 (nuclear factor of activated T cells 5)
- NKX3-1 (NK3 homeobox 1)
- NR2F6 (nuclear receptor subfamily 2 group F member 6)
- OBSCN (obscurin, cytoskeletal calmodulin and titin-interacting RhoGEF)
- P3H1 (prolyl 3-hydroxylase 1)
- PACSIN2 (protein kinase C and casein kinase substrate in neurons 2)
- PAPSS1 (3'-phosphoadenosine 5'-phosphosulfate synthase 1)
- PARG (poly(ADP-ribose) glycohydrolase)
- PBRM1 (polybromo 1)
- PCBP3 (poly(rC) binding protein 3)
- PIGS (phosphatidylinositol glycan anchor biosynthesis class S)
- PLXNC1 (plexin C1)
- POLR1A (RNA polymerase I subunit A)
- PPA1 (inorganic pyrophosphatase 1)
- PTGFRN (prostaglandin F2 receptor inhibitor)
- PTK2B (protein tyrosine kinase 2 beta)
- PWP2 (PWP2 small subunit processome component)
- PWWP2B (PWWP domain containing 2B)
- RNF126 (ring finger protein 126)
- RNF213 (ring finger protein 213)
- ROBO1 (roundabout guidance receptor 1)
- SATB1 (SATB homeobox 1)
- SELENOP (selenoprotein P)
- SMARCA2 (SWI/SNF related BAF chromatin remodeling complex subunit ATPase 2)
- SMC6 (structural maintenance of chromosomes 6)
- SNAPC2 (small nuclear RNA activating complex polypeptide 2)
- SNX18 (sorting nexin 18)
- STK17B (serine/threonine kinase 17b)
- TCF7 (transcription factor 7)
- TK2 (thymidine kinase 2)
- TMEM181 (transmembrane protein 181)
- TMEM200B (transmembrane protein 200B)
- TRAK1 (trafficking kinesin protein 1)
- UGP2 (UDP-glucose pyrophosphorylase 2)
- UTP3 (UTP3 small subunit processome component)
- YTHDF2 (YTH N6-methyladenosine RNA binding protein F2)
- ZFPM1 (zinc finger protein, FOG family member 1)
- ZNF507 (zinc finger protein 507)
